Organism: Homo sapiens
Source: Harmonizome dataset GO Biological Process Annotations 2023
Set type: biological process
Association: gene-biological process associations from curated gene annotations
Measurement: association by literature curation

Genes (7):
- IL3RA (interleukin 3 receptor subunit alpha)
- SYK (spleen associated tyrosine kinase)
- CSF2RB (colony stimulating factor 2 receptor subunit beta)
- FCER1G (Fc epsilon receptor Ig)
- JAK2 (Janus kinase 2)
- STAT5A (signal transducer and activator of transcription 5A)
- IL3 (interleukin 3)

Set: interleukin-3-mediated signaling pathway
A series of molecular signals initiated by the binding of interleukin-3 to a receptor on the surface of a cell, and ending with regulation of a downstream cellular process, e.g. transcription. (Gene Ontology, GO_0038156)
Link: http://amigo.geneontology.org/amigo/term/GO_0038156
